bone cancer
Homo sapiens, Harmonizome dataset DISEASES Text-mining Gene-Disease Association Evidence Scores

A connective tissue cancer that is located_in bone and is characterized by uncontrolled cellular proliferation that destroys normal bone tissue. (Human Disease Ontology, DOID_184)

Set type: disease
Association: gene-disease associations from automated text-mining of biomedical literature
Measurement: association by text-mining

Genes (798):
EWSR1, FLI1, TNFRSF11B, IGF1, POMC, RUNX2, P2RX3, USP6, TRPV1, KRT8, AVP, TP53, TMEM144, SUSD5, KIF17, EXT2, ALPG, ALPP, ALPL, CDC5L, GRIN2B, FOS, TNFSF11, PRL, EXT1,
TRH, YEATS2, ENO2, MTAP, MMP2, PDGFRB, SMUG1, MET, KRT7, SCRT1, PROP1, ACP3, CD99, MMP9, GFAP, MCM6, CEP41, EPHB1, CDC16, CASP3, SPARC, BMP2, MDM2, UXS1, RECQL4,
BGLAP, CD34, ECHDC2, GATD3, BAX, MTOR, INS, SCN7A, KRT5, SYP, PTH, EGFR, SLCO5A1, CASP9, IGFBP3, SVEP1, B3GAT1, PTHLH, SKA2, FAR2, COPS3, LGALS3, GPR78, ARPC5L, SP7,
SMARCB1, SIGLEC15, GRIN1, LEP, PCDH20, ALG11, VIM, NOTCH1, P2RX2, MYOG, CDH4, GHRL, RASSF2, ADAMDEC1, CDKN2B, GHRH, SST, DNAJA4, CD68, NDUFA12, CALCA, MGRN1, PTEN, AKT1, CD44,
IGF1R, EZR, GNRH1, KRT20, TES, SOX2, PDGFRA, BTG4, TFE3, JUN, CNR1, PDPN, CTNNB1, ATF3, UBASH3B, KITLG, CDH2, HSP90B1, EIF4EBP1, CDH19, NGF, CTSK, IGFBP1, IDH1, FOXRED1,
ASPSCR1, OTP, COL12A1, MAP3K5, HMGB1, ARF6, NANOG, KCNC4, RASSF10, KRT14, CTC1, GPC4, NDUFS3, S100P, TACR1, BIRC5, MYOD1, CYS1, VEGFA, CCN3, TBX15, P2RX7, PDGFD, EBF2, BCL2L1,
LSAMP, DOCK5, RDX, HRAS, PLAU, CTSF, FLII, DAO, F8, MKI67, SCIN, ST7, SOX9, SUDS3, CNOT8, CDH1, NF1, ZMYM3, ING2, CALCB, CLDN11, LPCAT2, IL1B, ASIC3, MMP13,
SRY, NFKBIE, PRKACA, RHOBTB2, MMP1, SPP1, CD24, BCL6, IRX2, UCHL3, KDM1A, PROM1, CCND1, CDK4, ENPP3, ACTG2, PDYN, BGN, PDGFB, TUSC3, AIF1, PHLDA2, TNFSF10, UGDH, RAB38,
CXCL12, SLC7A11, ING3, NHP2, HCRT, ACP5, PYY, MAP2K3, PGR, PRKAR1A, BRD7, CHGA, RARRES2, SPARCL1, TERF1, TNFRSF9, HMGB3, MIR31, RPS6KB1, ACAN, TEAD2, HBA2, IL2RA, STAT3, CX3CR1,
IFNE, RYK, EFNB2, S100A4, TYRO3, L2HGDH, GDF5, TSPO, OPRM1, KRT1, RB1CC1, PTGS2, HDAC4, RB1, NCAM1, FN1, AGO2, DYRK1B, ROCK1P1, VSNL1, KYNU, ANXA2, PDZD4, KRT19, RFX5,
EPCAM, SIM1, GH1, CSF1R, S100A6, GAK, ME3, MAP2, CASP6, CTHRC1, VAMP8, CASP8, BDNF, BMP6, ONECUT3, MMP12, B4GALT5, DLEC1, MB, AXIN2, ERBB2, ROCK1, BIN3, RBFOX3, ADGRG1,
MMP25, MIER1, TAC1, ATG7, DCN, PCNA, DNTT, SLC1A6, RET, PHF11, PIR, STAG2, LXN, SHH, CELA2A, CD163, COL5A2, MAPK11, MFGE8, RBP2, P2RX4, AMD1, TPM1, CTSB, IMPDH2,
POU1F1, KRT84, E2F3, CYP4V2, CCNB3, PTPRC, CREB3L1, KRT83, IBSP, EMILIN1, MOGS, DUX4L8, CDKN2A, BCOR, DUX4L6, KDR, SSX1, CFAP74, ETV4, RECK, CHMP2A, MTA1, GHR, SATB2, ETV1,
FSCN3, RICTOR, SCN2A, LGALS1, CALD1, GNA11, GNAS, IGF2, CTSL, WT1, WDFY2, DHFR, NR4A3, FABP3, DVL1, GHRHR, MMP20, FABP5, CTSS, PDLIM7, NT5E, SLC25A16, NFATC2, MIR210, NUTM1,
MC1R, TIA1, HESX1, MYF6, FANCL, GLI1, GZMB, ABCB1, HAVCR1, NF2, EIF4E, FSCN2, MDM4, LYVE1, SCYL1, AURKA, CYCS, TNFRSF8, ING1, CRABP2, APC, INTS11, PAX7, THEM4, TGFB2,
TNC, FUT4, TOP2B, CA9, MIR214, PLAUR, ATF1, OR10A4, CENPV, FOXO4, CD22, MID2, AIP, NEK8, CELSR3, MYC, AGRP, IVD, ENAM, MMP19, WNT3A, TSC2, HSP90AA1, SLC1A3, FUS,
TACSTD2, PTTG1, PIDD1, TAF15, TNFRSF14, OS9, STEAP1, LEPR, CSF3, CDH11, FLAD1, TIMP4, GID4, IGLC7, SULT1A1, DES, ATXN3, PLXDC1, PRMT8, LOX, GSK3B, PPP2CB, AMELY, FRS2, THY1,
HLA-C, FGFR1, ENPP4, TTR, TNS1, FXYD5, DPYD, BAD, POLR2D, ZNF43, RNASEH2A, COLQ, AMELX, NHERF1, PRPSAP2, CD226, GADD45G, GUSB, DTL, MYF5, GNB2, SEBOX, SZRD1, PAX3, GLI2,
MMP14, FGF1, SNHG29, STRAP, HGS, HIC1, YBX1, MIR222, CCN1, C20orf144, PYGB, SETD1A, MDGA1, PYGL, ETS1, DVL2, CNOT2, U2AF2, IFT54, CTTN, SSTR2, STEAP2, TP53RK, PYGM, CAV1,
EYA3, FZD3, IGFBP2, TOP2A, ABLIM1, CLEC2D, MLANA, ETS2, NR0B1, LRRC15, SALL4, SS18, PPP1R15A, FRZB, ARHGAP44, GPX3, BCR, INSRR, PDCD4, KRT17, HDAC6, BAIAP3, UQCRH, FGFR4, TIMP1,
ANO1, TARBP2, STK26, ATRX, TOP1, PIK3CA, STK3, NONO, CLEC3A, FZD1, POLR2G, CLEC2B, FOXO1, TH, WNT5A, FSCN1, CSDE1, ESD, RUNX1T1, HSD17B1P1, ST20, NFRKB, SPHK1, PTER, SERPINA6,
FLT4, RASD1, BSG, CAPRIN1, SFPQ, CLEC10A, ZNF395, CCL3, AQP1, MYCN, PRMT1, GAS7, NMT2, ERRFI1, ESR1, MMD, ZBTB20, MBOAT2, NAAA, VWF, ARHGEF2, PAF1, TRIM25, STARD13, MMS19,
RPL7A, NTNG1, IARS1, F10, LTF, WNT11, CRYAB, RANGRF, GGTLC1, PIP, IDH2, REST, NES, THBS3, NKX2-2, NTNG2, PTPN13, GRM4, FHOD1, ALK, STEAP4, MTX2, FHIT, IL1A, SLC25A37,
OAT, HNRNPM, BMI1, FAXDC2, PRTN3, WNT1, CHST2, SULT1A3, TBR1, MED19, SELENOO, EIF2AK3, IHH, DGCR8, GSTM4, ANXA10, SLC38A5, CHD1L, FBXO5, MAP4K2, EHD1, TNPO1, PRMT3, PRKCB, ERG,
VIT, LCK, SELENOM, BACH1, REL, SERPINB1, CCNB1, ANKRD2, CD19, RASGRP3, SALL2, ROR2, STEAP3, SMARCA5, EPHA2, BRD4, SLAMF6, ESPL1, FTH1, FTL, KCNH6, MIR181C, MAPK13, NOL9, CACYBP,
IGLL1, DLL4, DNMT3B, ADA, FASLG, MAP2K4, RHD, DRAM1, CCN2, ZEB1, PLK1, DKK3, HOXB3, MIR217, FADD, FAU, IGKV1D-42, CXCL6, LRP6, PAX8, SRC, CCR1, LRP5, HBA1, RBBP9,
TRIP10, CDAN1, MTDH, ID2, PXN, IGHV4-34, COPA, WWOX, DDX19B, HES1, DNA2, CALCR, GNRH2, TAS1R1, APOL6, HOXC6, RBPJ, AFP, MMP7, EFNB3, ABL1, FOSL1, KLRK1, MAP2K1, WNT5B,
ECT2, IGFBP5, DKK2, XAGE1B, TSPAN7, LIF, DVL3, ERBB4, TPR, SLC2A1, SULT1A4, DUSP5, NAB2, NEFH, MGST1, KIF1A, SOX6, ZEB2, CCND2, MLF1, ADD3, CDK8, PRND, TNFSF18, CENPE,
RRAS, ASRGL1, PHEX, NNAT, TAGLN, RHO, ZFX, ULBP2, PDS5B, GDF2, RASSF1, SCD, MAPK7, EZH2, SETD2, MAP3K7, PRKCD, SMC1A, WASF3, ERCC5, AATF, TIMP2, CREB1, CDK1, PARD6A,
PDCD5, PCP2, ARAF, PEG3, MXI1, AURKB, FMR1, CDC25C, GLS, COL18A1, NOTCH2, CDC6, NFKB2, CD248, ZYX, FGF2, NOTCH2NLA, MIR15B, WNT2B, SOS1, SMC3, MSN, SERPINE1, BCL11B, TERF2,
TGFBR2, PROS1, DYNC1H1, DIRAS3, BCL2, MT2A, ILK, ABCG2, LIN28B, DPP9, MUC4, PTPRD, HLA-A, DLC1, NGDN, ERBB3, SATB1, LEF1, ETV5, SSB, HOPX, RAD21, EPHA3, CCNG1, NRP2,
BCL2A1, TPRG1L, LSP1, TNXB, ULK1, CST7, NOG, TLE1, KIT, WNT7A, MIR145, HDGF, ATP12A, ATP4A, MTHFD1, TAPBP, PLD2, B2M, SLC19A1, MC4R, RING1, POLL, TINF2
